# guanyl ribonucleotide binding (GO:0032561)

Organism: Drosophila melanogaster
Source: FlyEnrichr library GO Molecular Function 2018
Set type: genes annotated to a Gene Ontology molecular function

Genes (59):
CG7794, gammaTub37C, chb, Rho1, Rab26, Pu, Ns3, kappaB-Ras, Arl5, alphaTub84B, Rac2, RhoL, Rgk1, Arl4, CG42541, Arf4, Ttd14, CG42260, Rgk3, betaTub97EF, Cdc42, alphaTub67C, Sar1, Ran, Rgk2,
dnd, Arl1, awd, betaTub60D, RhoBTB, CngB, CngA, Arf6, alphaTub84D, betaTub85D, CG7728, Rac1, betaTub65B, Tsr1, Septin1, Sting, atl, Arl8, CG17819, 128up, RhoU, pnut, Galphao, alphaTub85E, Ns1,
RecQ5, Arf1, Mtl, Arl2, gammaTub23C, Arl6, Miro, betaTub56D, eRF3
